Organism: Mus musculus
Source: Alliance of Genome Resources disease annotations
Evidence codes: IEA electronic annotation; TAS traceable author statement

Associated genes (2):
- Tmem218 (transmembrane protein 218): implicated, TAS (Tmem218<Gt(OST40451)Lex>) PMID:25161209
- Wdr19 (WD repeat domain 19): implicated via orthology, IEA based on WDR19 (Hsa)

Further genes annotated to more specific terms (6):
Cep290 Ift54 Iqcb1 Nphp1 Nphp4 Sdccag8

Disease: Senior-Loken syndrome
A syndrome characterized by progressive wasting of the filtering unit of the kidney (nephronophthisis), with or without medullary cystic renal disease, and progressive eye disease.
Identifier: DOID:0050576
Synonyms: juvenile nephronophthisis with Leber amaurosis; renal dysplasia and retinal aplasia; renal dysplasia retinal aplasia; renal-retinal syndrome; Senior-Løken syndrome
Parent terms: is a autosomal recessive disease; is a Leber congenital amaurosis; is a syndrome; is a cystic kidney disease; is a Hereditary Optic Atrophies
Child terms with annotated genes: Senior-Loken syndrome 1 (1); Senior-Loken syndrome 4 (1); Senior-Loken syndrome 5 (1); Senior-Loken syndrome 6 (1); Senior-Loken syndrome 7 (1); Senior-Loken syndrome 8 (1); Senior-Loken syndrome 9 (1)
